retinol O-fatty-acyltransferase activity
Sus scrofa, Gene Ontology annotations

Catalysis of the reaction: acyl-CoA + retinol = CoA + retinyl ester.

Identifier: GO:0050252
Parent terms: is a acyltransferase activity, transferring groups other than amino-acyl groups
Aspect: molecular function
Evidence codes: IBA biological aspect of ancestor; IEA electronic annotation

Genes annotated directly (4):
- AWAT2 (acyl-CoA wax alcohol acyltransferase 2): enables, IBA; IEA
- DGAT1 (diacylglycerol O-acyltransferase 1): enables, IEA
- DGAT2 (diacylglycerol O-acyltransferase 2): enables, IEA
- LOC110259135: enables, IEA
